Organism: Homo sapiens
Source: miEAA, GO Annotations indirect mature

microRNAs (141):
hsa-let-7a-5p, hsa-let-7b-5p, hsa-let-7c-5p, hsa-let-7i-3p, hsa-miR-1-3p, hsa-miR-100-5p, hsa-miR-103a-3p, hsa-miR-105-5p, hsa-miR-107, hsa-miR-1200, hsa-miR-124-3p, hsa-miR-127-5p, hsa-miR-1275, hsa-miR-1295a, hsa-miR-1303, hsa-miR-1307-3p, hsa-miR-145-5p, hsa-miR-155-5p, hsa-miR-16-5p, hsa-miR-17-5p, hsa-miR-186-5p, hsa-miR-191-3p, hsa-miR-192-3p, hsa-miR-193b-3p, hsa-miR-194-5p,
hsa-miR-196a-5p, hsa-miR-19a-3p, hsa-miR-19b-3p, hsa-miR-212-3p, hsa-miR-212-5p, hsa-miR-216a-5p, hsa-miR-218-5p, hsa-miR-221-3p, hsa-miR-222-3p, hsa-miR-296-5p, hsa-miR-3176, hsa-miR-32-5p, hsa-miR-320a-3p, hsa-miR-324-3p, hsa-miR-324-5p, hsa-miR-326, hsa-miR-329-5p, hsa-miR-33a-5p, hsa-miR-33b-5p, hsa-miR-34c-5p, hsa-miR-3529-3p, hsa-miR-3611, hsa-miR-3613-3p, hsa-miR-3680-3p, hsa-miR-378a-3p,
hsa-miR-379-3p, hsa-miR-382-3p, hsa-miR-383-3p, hsa-miR-3912-3p, hsa-miR-3973, hsa-miR-411-3p, hsa-miR-412-3p, hsa-miR-4260, hsa-miR-4282, hsa-miR-4289, hsa-miR-432-3p, hsa-miR-4324, hsa-miR-4328, hsa-miR-4464, hsa-miR-4477a, hsa-miR-450a-2-3p, hsa-miR-450b-5p, hsa-miR-4525, hsa-miR-455-3p, hsa-miR-4665-5p, hsa-miR-4698, hsa-miR-4699-5p, hsa-miR-4723-5p, hsa-miR-4731-3p, hsa-miR-4748,
hsa-miR-4799-5p, hsa-miR-4801, hsa-miR-484, hsa-miR-493-3p, hsa-miR-493-5p, hsa-miR-5010-5p, hsa-miR-506-3p, hsa-miR-507, hsa-miR-5195-3p, hsa-miR-520g-3p, hsa-miR-520h, hsa-miR-524-3p, hsa-miR-525-3p, hsa-miR-544a, hsa-miR-544b, hsa-miR-548aa, hsa-miR-548ac, hsa-miR-548ae-3p, hsa-miR-548ah-3p, hsa-miR-548aj-3p, hsa-miR-548am-3p, hsa-miR-548ap-3p, hsa-miR-548aq-3p, hsa-miR-548bb-3p, hsa-miR-548c-3p,
hsa-miR-548d-3p, hsa-miR-548h-3p, hsa-miR-548j-3p, hsa-miR-548l, hsa-miR-548n, hsa-miR-548t-3p, hsa-miR-548x-3p, hsa-miR-548z, hsa-miR-557, hsa-miR-5572, hsa-miR-5582-3p, hsa-miR-5681a, hsa-miR-5698, hsa-miR-5700, hsa-miR-5702, hsa-miR-605-5p, hsa-miR-615-3p, hsa-miR-626, hsa-miR-644a, hsa-miR-6507-3p, hsa-miR-6510-3p, hsa-miR-6738-3p, hsa-miR-6751-5p, hsa-miR-6772-5p, hsa-miR-6803-5p,
hsa-miR-6870-3p, hsa-miR-6870-5p, hsa-miR-6872-3p, hsa-miR-6876-3p, hsa-miR-7-1-3p, hsa-miR-7-2-3p, hsa-miR-7109-5p, hsa-miR-7111-5p, hsa-miR-744-5p, hsa-miR-766-3p, hsa-miR-802, hsa-miR-8063, hsa-miR-877-3p, hsa-miR-92a-3p, hsa-miR-93-3p, hsa-miR-937-5p

microRNA set: protein localization to adherens junction (GO:0071896)
